Organism: Homo sapiens
Source: miEAA, GO Annotations indirect mature

microRNAs (219):
hsa-miR-21-5p, hsa-miR-1301-3p, hsa-miR-1279, hsa-miR-378a-5p, hsa-miR-1270, hsa-miR-7-5p, hsa-miR-2355-5p, hsa-miR-4753-3p, hsa-miR-6779-5p, hsa-miR-6780a-5p, hsa-miR-4259, hsa-miR-551b-5p, hsa-miR-583, hsa-miR-19a-3p, hsa-miR-6878-5p, hsa-miR-4476, hsa-miR-378a-3p, hsa-miR-513a-3p, hsa-miR-5590-5p, hsa-miR-873-5p, hsa-miR-5581-5p, hsa-miR-620, hsa-miR-30c-1-3p, hsa-miR-1185-5p, hsa-miR-4297,
hsa-miR-4282, hsa-miR-3125, hsa-miR-4307, hsa-miR-31-5p, hsa-miR-3154, hsa-miR-1255a, hsa-miR-557, hsa-miR-4676-5p, hsa-miR-335-5p, hsa-miR-4457, hsa-miR-6744-5p, hsa-miR-3689c, hsa-miR-575, hsa-miR-103a-3p, hsa-miR-5094, hsa-miR-3185, hsa-miR-1264, hsa-miR-1273h-5p, hsa-miR-6809-3p, hsa-miR-5582-5p, hsa-miR-149-5p, hsa-miR-1304-3p, hsa-miR-30b-3p, hsa-miR-143-5p, hsa-miR-507,
hsa-miR-3661, hsa-miR-30c-2-3p, hsa-miR-517b-3p, hsa-miR-744-3p, hsa-miR-155-5p, hsa-miR-4679, hsa-miR-4722-3p, hsa-let-7b-5p, hsa-miR-4533, hsa-miR-4430, hsa-miR-92b-3p, hsa-miR-877-3p, hsa-miR-1202, hsa-miR-8082, hsa-miR-619-3p, hsa-miR-3916, hsa-miR-631, hsa-miR-10a-3p, hsa-miR-4675, hsa-miR-3135b, hsa-miR-548aj-5p, hsa-miR-627-3p, hsa-miR-4325, hsa-miR-887-5p, hsa-miR-4770,
hsa-miR-3605-5p, hsa-miR-143-3p, hsa-miR-4423-5p, hsa-miR-4716-5p, hsa-miR-6855-3p, hsa-miR-30a-5p, hsa-miR-1976, hsa-miR-4659b-5p, hsa-miR-1253, hsa-miR-92a-3p, hsa-miR-651-3p, hsa-miR-4534, hsa-miR-221-3p, hsa-miR-4764-5p, hsa-miR-193b-3p, hsa-miR-548x-5p, hsa-miR-6088, hsa-miR-504-3p, hsa-miR-29c-3p, hsa-miR-660-3p, hsa-miR-605-3p, hsa-miR-769-5p, hsa-miR-1265, hsa-miR-5680, hsa-miR-517a-3p,
hsa-miR-6788-5p, hsa-miR-4425, hsa-miR-4667-3p, hsa-miR-4531, hsa-miR-4279, hsa-miR-513c-3p, hsa-miR-4513, hsa-miR-3689b-3p, hsa-miR-3652, hsa-miR-548f-5p, hsa-miR-1468-3p, hsa-miR-1255b-5p, hsa-miR-3663-3p, hsa-miR-7850-5p, hsa-miR-580-3p, hsa-miR-4691-3p, hsa-miR-1914-5p, hsa-miR-513a-5p, hsa-miR-6731-5p, hsa-miR-124-3p, hsa-miR-122-5p, hsa-miR-6501-5p, hsa-miR-548ao-5p, hsa-miR-409-3p, hsa-miR-3688-3p,
hsa-miR-548ax, hsa-miR-6747-3p, hsa-miR-4683, hsa-miR-3148, hsa-miR-483-3p, hsa-miR-7108-3p, hsa-miR-542-3p, hsa-miR-615-3p, hsa-miR-3680-3p, hsa-miR-8070, hsa-miR-324-3p, hsa-miR-3691-3p, hsa-miR-4439, hsa-miR-6876-5p, hsa-miR-3136-5p, hsa-miR-3614-3p, hsa-miR-6831-5p, hsa-miR-23b-3p, hsa-miR-130b-5p, hsa-miR-4659a-5p, hsa-miR-4269, hsa-miR-3159, hsa-miR-27b-3p, hsa-miR-6770-5p, hsa-miR-205-5p,
hsa-miR-452-3p, hsa-miR-1470, hsa-miR-18a-3p, hsa-miR-3714, hsa-miR-4796-3p, hsa-miR-3162-5p, hsa-miR-943, hsa-miR-218-5p, hsa-miR-3914, hsa-miR-4299, hsa-miR-548g-5p, hsa-miR-3978, hsa-miR-6857-3p, hsa-miR-5697, hsa-miR-599, hsa-miR-450b-5p, hsa-miR-6715b-5p, hsa-miR-5585-5p, hsa-miR-3606-3p, hsa-miR-8085, hsa-miR-10a-5p, hsa-miR-23a-3p, hsa-miR-145-5p, hsa-miR-27a-3p, hsa-miR-152-3p,
hsa-miR-4258, hsa-miR-196a-5p, hsa-miR-331-3p, hsa-miR-1229-3p, hsa-miR-6124, hsa-miR-653-3p, hsa-miR-122-3p, hsa-miR-1909-5p, hsa-miR-4536-3p, hsa-miR-517c-3p, hsa-miR-548aw, hsa-miR-548m, hsa-miR-3972, hsa-miR-5584-5p, hsa-miR-148a-3p, hsa-miR-1-3p, hsa-miR-186-5p, hsa-miR-324-5p, hsa-miR-200c-3p, hsa-miR-6859-5p, hsa-miR-6758-3p, hsa-miR-4781-3p, hsa-miR-3689a-3p, hsa-miR-541-5p, hsa-miR-137-3p,
hsa-miR-16-5p, hsa-miR-3161, hsa-miR-6727-3p, hsa-miR-148b-3p, hsa-miR-5195-5p, hsa-miR-20a-5p, hsa-miR-3927-3p, hsa-miR-4776-3p, hsa-miR-484, hsa-miR-3134, hsa-miR-3614-5p, hsa-miR-98-5p, hsa-miR-219a-1-3p, hsa-miR-548c-3p, hsa-miR-5193, hsa-miR-19b-3p, hsa-miR-222-3p, hsa-miR-4729, hsa-miR-3679-5p

microRNA set: cytoplasmic sequestering of protein (GO:0051220)
